Platyrrhinus brachycephalus: curated Gene Ontology annotations
Source: UniProt-GOA
Evidence codes: ISS sequence or structural similarity

NADH dehydrogenase (ubiquinone) activity (molecular function, GO:0008137)
- MT-ND4L (NADH-ubiquinone oxidoreductase chain 4L): enables, ISS

mitochondrial inner membrane (cellular component, GO:0005743)
- MT-ND4L: located in, ISS

respiratory chain complex I (cellular component, GO:0045271)
- MT-ND4L: part of, ISS
